Set: H3K9ac CH12.LX mm9
Species: Mus musculus
Database: Enrichr library ENCODE Histone Modifications 2015
Set type: genes marked by a histone modification in a cell type, from ChIP-seq
Resource: http://genome.ucsc.edu/ENCODE/downloads.html

Genes (2000):
Zcchc18, Gabarapl2, Fam151b, Rala, 1700028I16Rik, Fbxo43, Mturn, Mettl3, Acaa2, Flot2, Slmap, Ints11, Pole2, Ift74, Fundc2, Lppos, Tmem147, Borcs8, Metap1d, Rad50, Foxo4, Ap5m1, Cfap44, Kmt2c, Snord104,
Ythdc1, Plekhm2, Socs3, Gnl3l, Cfap119, Bad, Zfp189, Tmem242, A930005H10Rik, Ube4a, Pus7l, 5730409E04Rik, Wrap53, Ccdc57, Psmb1, Mrm1, Mrps28, Akap19, Entpd4, 1110004F10Rik, Syngr1, 2610020C07Rik, Wfs1, Kmt5a, Sipa1l1,
Gtf2h2, Pigg, Setd4, Chrnb4, Tmem170b, AA543186, Usp3, Ilk, Trim56, Edf1, Ocel1, Rpap1, Zfp85, Grin2d, Nid2, Tpt1, Rev1, Lrrc27, Fbxo11, Trmt112, Sclt1, Cyth4, Lrrc56, Ikbkb, Prpf40a,
Slc39a7, Rtkn2, Gm16062, Ift22, E130317F20Rik, Wbp11, Zfp408, Zfp800, Msrb1, Cep41, Tsen2, Tmem140, Timm10b, Akr1b10, Otud7b, Lgals9, Snhg16, Tyw3, Spata6l, Chst10, Vwa8, AI413582, Synpo, Csgalnact1, Hscb,
Polq, Pttg1, Rpl18a, Arl1, Cmtm3, 2310011J03Rik, Cep70, Emc3, Zfat, Gm5643, Ttc13, Nfkb2, Copz2, Skic3, 1810062G17Rik, Gm5069, Srp72, Usp34, Sf3b1, Sort1, Mtmr9, Elmod2, Chac2, Ggps1, Prpf38a,
Mttp, Pdp1, Cep89, Katnal1, Emc4, Surf6, Pacs2, Chmp4c, Rsl1d1, Tec, Septin7, Alg14, Erlec1, Bbln, Htatsf1, Smkr1-ps, Cacnb1, Camk1, Yod1, Vaultrc5, Ascc1, Banp, Zbtb45, Casp7, Rap1gds1,
Kif2a, Plekhh1, Idh3b, Lyar, Klhdc1, Mark4, Ankrd28, Nudt8, Scaf8, Gsap, Cenph, Faf1, Ppih, Vps53, Hdhd2, Vps50, Glis2, 5730460C07Rik, Pld2, Mvk, Cstad, Acot2, Mad2l2, Tstd2, Lmbr1l,
Crip1, Zfp939, Rflnb, Tmem87a, Copg2, Dstyk, Smim7, Trappc11, Fbxo4, Zfp661, Prdx5, Ncapd3, Caskin1, Cplane1, 4930428O21Rik, Cinp, Hoxa13, Zfyve16, Ly9, Mpc1, Polr2k, Jchain, Cc2d1b, Dcaf13, Hivep3,
Unc5b, Gm19710, Dennd1b, Accs, Dlg1, Tceal1, Nectin1, Ypel3, Arl16, Cited2, 2810025M15Rik, Snf8, Smc2, Dtx3l, Ap3s1, Exoc7, Trappc6a, Plrg1, Hyou1, Mbtd1, Fkbp15, Dync2i2, Espl1, Tamalin, Rock1,
Dusp15, BC055324, Endov, Chtf18, Dnajc21, Slc4a8, Rtn2, Dus4l, Lrrc28, Psmd4, Lsg1, Dnajc10, Lancl1, Gucd1, Cercam, Eepd1, Nsrp1, Vamp5, Tafa3, Dst, Ltbp4, Ndrg1, Dpm3, Atg4b, Hdac8,
Sgsh, Sin3a, Coxfa4, Antkmt, Rap2c, Tmem67, Mettl17, Acer2, Esr2, 9330117O12Rik, Bbs12, Gm5113, Ncbp1, 4933439C10Rik, Cep63, Tspan17, Fhip1b, Pcdhb12, Ppp1r13b, Rp2, Slc25a14, Tomm6, Ranbp2, Rrm2b, Dhx35,
Dctpp1, Snora3, Zgrf1, Arvcf, Acadl, Bcs1l, Gxylt1, Prelid1, Ubash3b, Crocc, Ubxn2a, Rpusd3, Pcbp4, Hcfc1, Kdg4, Notch2, Aqp11, Usp27x, Ift81, Zmat5, Haus2, Hars1, Tmem218, Tpk1, Smim8,
Gipc3, Tecpr1, Lpgat1, Dgat1, Ogg1, Plcb3, Tnni2, Map2k5, Ccne2, Oxsr1, Gm10548, E130018N17Rik, Ppp2r5b, Gpr19, Snrnp200, Nmt1, Kif3a, Spcs1, Lrrc8a, Rsl1, Smarcb1, Ambra1, Atcayos, Cotl1, Zfp846,
Chn1, Nhlrc2, Tyw5, Exosc1, Dmtn, Magohb, Syp, Trp53rkb, Tonsl, Nicn1, 1700096K18Rik, 3110056K07Rik, 4930558J18Rik, Ptrh1, Iws1, Pcyox1, 1300002E11Rik, Saxo6, Flywch1, Ptges3l, 1810024B03Rik, Elk1, Mthfr, Zfp523, Nufip1,
Sec23b, Rasl11b, Hpcal1, Zmym2, Aurka, Chmp1a, Plpp1, Prxl2a, Mxra8, Taf1b, Gmds, Scp2, Smim15, Pear1, Eola1, Fbxw11, Ppme1, Dph5, Vps51, Tgfbr3, Snap23, Lrfn1, Phb1, Phospho1, Snupn,
Slc39a10, Pih1d1, Mapre3, AV051173, Slc35a1, Upp1, Tmem237, Ebag9, Smox, Man1b1, Gfod2, Usp18, Synj1, Slc33a2, Ccdc77, Nat10, Babam1, Slc35d1, Ifitm2, Saxo2, Ric1, 5430402O13Rik, Gtf2h5, Kdelr2, Il10rb,
Zbtb49, Tmco1, Cln3, Zfp809, Xpo7, Kcnk6, 1700066M21Rik, Spryd3, Ndufs1, Cox7a2l, Slc31a1, Tigd3, Sars2, Osgep, Tmem41b, Cox6a2, Kis2, Trub2, Zc3hc1, Zbp1, LTO1, Gm4890, Vps26b, Mt2, Mlst8,
Abcb8, Fam3a, Smtn, Cmtm6, Jak1, Nsg2, Ddx50, Zfp389, Ndufs6, Zfp764, Med8, Rcor1, 4933427E11Rik, Zfp316, Exoc3, Slc9a5, Umad1, Kat6b, Cep78, Zc4h2, Wdr31, Kcnq5, Spag1, Lrrtm2, Arhgef39,
Mpzl3, Commd10, Tmcc1, Ppp1r12a, Nat8f1, Appl1, Atp8b5, Anxa5, Pih1d2, C920021L13Rik, Naa38, Cfap410, 1700113A16Rik, Eef1b2, Mcat, Zbtb39, Mmaa, Hmgn1, Haus4, Paqr4, Smg7, H3c3, Dennd6b, Pms1, Slc29a1,
Il1rap, Smurf1, Zfp146, Wars1, Nadsyn1, Phtf1os, Cdc42ep3, Appl2, Smyd2, Kcnab2, Aco1, Blvra, Zfp637, Tmem234, Plaa, Mpp3, Zkscan6, Kif20b, Hspa13, Pign, AI987944, Tubb4b, Acad12, Siah1b, Hdlbp,
Rtraf, Mettl18, L3mbtl3, Gbp7, Mydgf, Spata7, Pkd2l2, Garem2, Ift57, Mcts1, Ap3b1, Eci2, Pik3r5, Nos1ap, Apba1, Pcgf1, Fzd4, Fads6, Gata3un, Xylt1, Swi5, Rbm18, Mrpl53, Romo1, Rbm4b,
I730030J21Rik, Dnajb12, Ndufaf1, Zfp422, Idh3g, Troap, Fbxl15, BC090627, Hnmt, Fahd2a, Bcl9, Hmgxb4, Gm10389, Adam15, Cyb561, Cnih2, Snora17, Vps25, Vps35, Trmt6, Mrnip, Igf1r, Pcdhgc4, Brix1, Ddx51,
Tbc1d8, Qsox1, Arid3c, Naip2, Gtf2h1, Tsc2, Aptx, Cptp, Stard3nl, Gm12522, Eif3i, Ormdl1, Tpp2, H3c11, Zbtb44, Zhx2, Arv1, Shf, Dync2i1, Cert1, Msl3l2, Ankra2, Gosr2, Lman1, Hyal2,
Usp4, Sass6, Wdr19, AW554918, Hars2, Rnf13, Kctd7, Mtmr10, Mex3b, Rad52, Kars1, Usp32, Dyrk1a, Gm16386, Cdh24, Mob2, Fig4, Ldlrad3, Nek9, Lrfn4, Tpr, Phka2, 1110019D14Rik, Clmb, Dync2h1,
Tbc1d22a, Mblac1, Tspan9, Anapc13, Ccdc28a, Rab11fip4os1, Nkrf, Vps16, Syne3, Slc9a6, Tmem230, Cct8, Hsd17b7, Rassf6, Ndc80, Pdcd6, Pde7a, Efhb, Nlk, Itga6, Rab22a, Mtx1, Nup58, Tmx3, Helq,
Tmtc4, Cdk19, Diaph3, Atraid, Arsk, Twnk, Patl1, Pex11a, Znrd2, Fmo5, Ankmy2, Snord38a, Usf3, Zfp963, Hexd, Babam2, Dctn5, Rexo1, 0610040B10Rik, Zbtb22, Bambi, Zfp667, Manba, Katnal2, Nabp1,
Cope, Ttc7, Galk2, Cers4, Slc6a8, Ntaq1, Gan, Rbm8a, Cry1, Dok3, BC003965, Abce1, Lyrm7, Zfp426, Ccdc174, Ino80b, Vps13c, Ssr4, Lamc1, Prmt7, Nagk, Fancd2, 0610039K10Rik, Polb, Rexo5,
Ascc3, Homer3, Fgfrl1, Zfp579, Spag7, Tgs1, D8Ertd738e, Ankrd9, Impa2, Jmjd4, Itpkb, Dhrs3, Atp7a, Upf2, Rps28, Nsa2, Zfand3, Focad, Fbxl6, Lrrc40, Cyp4v3, Tlr6, Oxr1, Pigw, Mapkbp1,
Zfr, Ndufs5, Psen2, Mmp28, Isg15, Zfhx2, Adck2, Mad1l1, Ppm1m, Pop4, Nherf2, Atg101, Cdk5rap2, Zc2hc1c, Smim30, Csnk2b, Aven, Gpatch3, Arhgap45, Slc25a35, Cdc37l1, Zswim7, Map1s, Zfp69, Sdf2l1,
Them4, Scarb2, Gmeb2, Sema3b, Rnf123, Chmp6, Ankib1, Runx3, Aldh7a1, Tprkb, Mpzl1, BC002163, Pfdn1, Lzts3, Synj2, Nxpe3, Gm9895, Vcl, Erbb2, Setdb1, Tiam2, Arfgef1, Ptpn21, Cysltr2, Fndc3c1,
Zfp213, 2900076A07Rik, Mgmt, Tert, Ypel1, Sgtb, Pfkm, Mzf1, Wdr46, Banf1, Ankle1, Urm1, Cox10, Pimreg, Amigo1, Vps28, Msi1, Lnx2, Lclat1, Nhsl3, Cnppd1, Kat5, Gpr68, Elovl5, Sirt2,
Timcc, Esr1, Panx1, Gla, Msh2, Ptov1, Fam220a, Zfp46, Cryl1, Fuca2, Mfn2, Rab5if, Fancf, 2310034G01Rik, Arhgef40, Zfr2, Lynx1, Acad8, Etv5, H2az1, 9330175M20Rik, Fut1, Gm1647, Mxd1, Trappc9,
Mtss2, Adam3, Pdss2, Mboat7, Gm16677, Gfod1, Tada2a, Hycc2, 4930429F24Rik, Fbxo47, Alkbh6, H3c7, Pik3ca, Lax1, 1810030O07Rik, Gfer, Pigu, Pros1, Mzt1, Tnfsf10, Tmem44, Itpr3, Ndufb5, Plekhj1, Spr,
Slc35a4, AA414768, Fam89a, Lrrc57, Fis1, Llgl1, Bltp3b, AA465934, 2310068J16Rik, Tgfb3, Thra, Dglucy, Synj2bp, Ythdc2, Rnf103, Cyp4f13, Gbp2, Cog5, Otulinl, Zfp647, Etfb, Stbd1, Inpp5k, Arl3, Zfp994,
Nsun7, Mir707, Adck1, 9430015G10Rik, 9130401M01Rik, Atg10, Xaf1, 2310033P09Rik, Qpctl, Spta1, Tubb3, Serf2, Ficd, Rsph9, Zfp566, Vps26c, Trim68, Ercc6l2, 1810044D09Rik, Thoc1, Uba52, Hmgn2, Cnn2, Frs3, Chmp2b,
Sec24b, Klhl15, Hacl1, Dscc1, Xrcc5, Dnaja3, Apbb3, Polr3f, Polr2i, Zfp429, Ift38, Gnao1, Dmac2, Oscp1, Dis3, Stk35os1, Tbrg4, Asf1b, Gemin5, Lhpp, Clec2m, Ptgr2, Zfp790, Tspan31, Cenpi,
Desi1, Asb4, D2hgdh, Olfml2a, Cdc42ep2, Utp15, Cyb5r3, Xpc, Cdc42ep5, Ttll1, Invs, Smim43, Gmcl1, Sppl2b, Pdzd4, Me1, Irs2, Dusp10, Samm50, Armc10, Tnfrsf26, Ube2d-ps, Ppil3, H1f1, Gpc1,
Natd1, Ndufa10, Bckdha, Cox14, Mtf1, Trmt1l, Pigf, Capsl, Nme5, Brd9, Shisa5, Farp2, Pex13, Ppwd1, Siae, Slc18a1, Zfp13, Pxmp4, Acvr1b, Orc1, Nudt18, Adhfe1, Tma7, Btd, Itpa,
Ankrd27, Emsy, Nedd8, Apcs, Tcn2, Trrap, Slc39a13, Slc26a11, Rcan3, Kantr, Nek3, Krtcap2, Extl2, Tmem161a, Fbxo25, Rnh1, Ttc8, C530005A16Rik, Nptxr, Slc20a1, Tax1bp1, Tmem185b, Atrnl1, 1810062O18Rik, Ciao2b,
P2ry14, D3Ertd751e, Zdhhc8, Snx15, Mpv17, Enpp4, Or4c35, Dctn1, Efr3b, Erap1, Scfd1, Snora16a, Lama5, Snord45b, Cenpq, Tjp2, Tefm, Tecpr2, Iqgap3, Fbxl12os, Ndor1, Rpl10, Whr1, Pum3, Ints14,
Zfp1, Tom1l2, Smad2, Dxo, Pdzd9, P4ha2, Ccdc138, Zfp811, Zfp395, Yipf1, Nf1, Cnot2, Scarna2, Nedd4, Fam237b, Arhgap10, Ddx55, Aldh3a2, Got1, Ipo8, Rfx2, Dlec1, 5031439G07Rik, Pex3, Rttn,
Cpeb4, Ciao2a, Nckap5l, Lrrc49, Gm5431, Lrrc45, Gprc5a, Flad1, Ap3m1, Mrpl39, Ngrn, Slc49a4, Isca1, Tmem220, Gps1, Cdc40, Ndufs3, Oas1c, Pxylp1, Eftud2, Cbx8, Rnd1, Pot1b, Gtf3c2, Lhfpl4,
Pdcl3, Zfp27, Mboat2, Harbi1, Zc3h6, Vma22, Tnfrsf12a, Srek1ip1, Tmem101, Itsn1, Kcnh4, Swsap1, Hnrnpl, Abtb3, Prkaa2, Tmem126b, Mir3971, Sprtn, Akap8, Cep55, Porcn, Zfp599, Procr, Higd2a, Ptpn18,
Maip1, Arhgef11, Pgap3, Oas1b, Zdhhc16, Kmo, Qtgal, Crtc1, Slc41a3, Zfp946, Pigyl, Mgst3, Gprasp1, Kdm4d, Rfx1, Gm9776, 4930483J18Rik, Rfx3, Ntf5, Lrriq3, Cherp, Vps9d1, Gng3, Casp12, H2-T23,
1110046J04Rik, BB557941, Ocln, Elmo2, Dclre1a, Lrrc73, Pan2, Tmem258, Pkn2, Lcp1, Meaf6, Afdn, Gga1, Kank2, Gpat3, Pals1, Lta, Pold3, Tex30, Prkag1, Mettl26, Camkk2, 2610318N02Rik, Casc3, Mrpl13,
Tmem192, BC024978, Arhgap33, Usp42, Thoc6, Stag1, Dnajc22, Acsf2, Ess2, Ptpn12, Gpr157, Zfp444, Napepld, Fto, Lmf2, Nt5e, Phospho2, Lsm7, Rasgrp4, Chpt1, Abcc10, Pbk, Thsd1, Bbs7, Sec31a,
Zer1, Fzd7, Atp1b2, Lima1, Vdac1, Lss, Pak1ip1, Apeh, Letm2, Zfp935, Zhx3, Hnrnpa1, E2f7, Cep83os, Efcab7, Ncoa7, Sdhc, Cs, Nmral1, Bank1, Tspo, Pcdhga1, Kcns1, Spa17, Rnf40,
Fanca, Parp4, Dnajc16, Micos13, U2af1l4, Pole3, Alg10, Soat1, Cobll1, AI314180, Fam117a, Arhgef4, Tcea2, Rhoc, Tctn3, B330016D10Rik, Cnbd2, Rabl2, Cbfa2t2, Ferry3, Uros, Meiob, Pcsk7, Tbcb, Rnmt,
Tmem223, Rce1, Bambi-ps1, Exo5, Zfp202, Krit1, Glg1, Ogfod2, Gpalpp1, Sir2l1, Dag1, Map1a, Pttg1ip, Amigo2, Psenen, Dnaaf5, Bmpr1a, Zdhhc2, Aco2, Lcmt2, Ddx52, Dlx4, Zfp458, Tyw2, Myl6,
Ppox, Spata17, Psme2, Trp53bp1, Dram1, Cycs, L2hgdh, Traip, Plekhm3, Polr1a, Rdh13, Nek1, Gphr, Mir5131, Cd86, Lmo7, Clybl, Vangl2, Btbd9, Tmem203, Slc25a15, Lrrc20, Phf13, Tbc1d7, Sertad1,
Taf3, Gpank1, Haus3, Ptk7, 2810454H06Rik, Phpt1, Mre11a, Blzf1, Pcid2, Hspa12b, Mmp17, Tubb2a, B9d1, Klhdc4, Rrp36, Ttll13, 1810014B01Rik, Trip13, Trp53bp2, Neo1, Gtf3c4, Gtf3c5, Cops2, Msto1, Mynn,
Mocs2, Ankrd6, Trip4, Ift52, Klhdc10, Dennd1c, Coa7, Zmym1, Tomm7, Ghr, Clpx, Prelid2, Acp2, Mir148a, Fam114a1, Cars2, BC031181, Gm20324, Zfp692, 5830428M24Rik, Gpatch2, Cdk16, Zfyve1, Selenof, Zfp1006,
Exoc5, Dnajc19, Ino80d, Srcin1, Tfdp1, Tti2, Snrnp25, Nckap1, Slc66a3, Arl4d, Tmem117, Nsl1, Rftn2, Rad51c, Snord110, Insyn1, AW146154, Fam193b, Slc52a2, Zfp438, Capza1, Slc25a43, Stat1, Dnajc12, H2-T24,
Pdap1, Mcur1, Pou4f1, Hgs, Rnaseh2a, Msl1, Pgm2l1, Atp6v1h, Ccdc163, Myo19, Mettl13, Gstp1, Trak2, Hsh2d, Klhl32, Zfp324, Cdk10, F9, Mrpl50, Sfxn3, Eml6, Glyr1, Clhc1, Fau, Cd46,
Fanci, Ddx31, Drap1, Mtmr12, Vars2, Chchd3, Cbll1, Rad54b, 2810408M09RIK, Mrpl30, Tmed1, Ppcdc, Anapc5, Nemf, Tmem232, Ufsp2, Stx17, Tmem51, Pigv, Nuf2, Spry4, Palm, Taf5, Top1mt, Slc45a3,
Naaa, Dnaaf10, Echdc2, Cog1, Itgb2, Serpinb9, Ank, Gne, Tm9sf2, Slx9, Pikfyve, Ankzf1, 1700025G04Rik, Preb, Zfp933, Zfp609, Isyna1, Hip1, Pea15a, Ndufb2, 9330175E14Rik, Uxt, Tmem51os1, Emc10, Ipo13,
Dgat2, Dcbld1, C030016D13Rik, Slc35d2, Phf7, Mrps18c, Mrpl11, Carmil3, Mrpl49, Mrps7, Serf1, Dcun1d1, Xpot, 3300002I08Rik, Golga1, Snx24, Zfp783, CYHR1, Atp13a3, Dcaf6, Immp1l, Ndufa12, Atxn3, Per2, Ern1,
Zfp764l1, Crlf2, Arhgap9, Nrm, Armcx5, Ccn4, Dtna, Gpr84, Bnip2, Tmem176b, Gcc2, Mrps12, Slfn8, Nthl1, Wdsub1, Dffb, Phlpp2, Elovl3, Ceacam2, Nupr1, 1700003M07Rik, Wnt11, Csn3, Dnaaf6, Atxn7l3,
Nek4, A530088E08Rik, Pi4k2a, Dclk2, Srgap3, Rad1, Slf1, Nkapl, Alg11, Slfn9, Neurl4, Spata33, Chek1, Aldh3b1, Prr3, Pex7, Igdcc3, Prkrip1, Cabcoco1, Sord, Sync, Alg6, Stap2, Orc4, Fpgt,
Cep128, Txn2, Samd14, Ssbp2, Snora21, Mrpl14, Mthfd2l, Cog7, Bzw1, Dusp1, Card19, Atf7, Mettl1, Slc35e1, Jtb, Cimip6, Nt5c, Epb41l4b, Polh, Brip1, Hbegf, Pbx4, Ap3s2, Phykpl, Myl12b,
Prcp, Uqcc2, Itprid2, Rps6kb2, Eef1akmt1, Ap1ar, Rab36, Plxnb1, Med9, Hax1, Cetn4, Prkag2, Fzd6, Gsdmd, Bms1, Echdc1, Tmem231, Icosl, Frmd6, Pias4, Mir3082, Apex1, Gfm2, Stoml2, St7l,
Ccdc171, Prkaca, Marchf6, Tsen34, Lmtk3, Tatdn3, Pcyt1a, Cnpy4, Asb15, Dtx1, Gpatch4, Daxx, Rassf7, Smap1, Tbl1x, Rpph1, Hras, Bccip, Sco2, Rspry1, Plk2, Mus81, Cdk5rap1, Coa4, Slc25a32,
Terf2ip, Eif1, Pisd, Skida1, Zfp341, Zfp595, Nxn, 4930404I05Rik, Ncln, Smim14, Alg9, Pramel12, Fubp3, Rab3d, Irf9, Hmx3, Dnai4, Homez, Atg5, Vim, Mcm3ap, Gsk3a, Ap5b1, Ninj2, Zscan20,
Zfp641, Dock6, Kif22, Stx18, Osgin1, Slc7a6os, Washc1, Flicr, Palb2, Zfp687, Hmbox1, Zfp184, BC037704, Armh3, Esyt2, Ivd, Slc17a5, Zfp59, Pecr, Nbeal1, Snx3, Spag9, Zbtb12, Sros1, Stom,
Ccdc39, Cdc25b, Pold4, Rgs12, Trir, Anapc4, Adh5, Cdc42se2, Trmt10a, B930059L03Rik, Ecsit, Slc30a1, Hspa4l, C330013E15Rik, Cenpn, Trim65, Usf2, Ccnq, Ppp1r7, Zfhx3, Chsy1, Mrpl24, Brd10, Hddc3, Pigt,
Alkbh3, Timeless, Agpat2, Prmt2, Rps6ka4, Grb14, Cabyr, Lyrm9, Ica1l, Tasp1, Herc3, Hexim2, Tmem45a, Spsb3, Ncaph2, Phf2, Ranbp6, Tlr3, P2rx3, Mroh1, Mpst, Bnip3l, Wdr83, Igsf9, Gm7457,
Lrrc8b, Ifit2, Sbk1, Rab2b, Tcp11l2, Lmnb2, Hc, Ggct, 2810001G20Rik, Dnajc17, Zfp873, Crebl2, Rabggta, Akt1, Dhx30, Creb3l1, Bbip1, Pdzd11, Parp2, Mpi, Slc4a1ap, Nfs1, Plcd1, Ten1, Zfp358,
Zfp276, Ccpg1, Trerf1, Ehmt2, Atg16l2, Rbm12b1, 1810055G02Rik, Htra2, Pla2g12a, Relb, Herc4, Unk, Aimp1, Lrwd1, Vma21, Fam193a, Ywhaq, Tmem106c, Lrrc14, Arhgef28, 1700022H16Rik, Atrip, Ing2, 2810429I04Rik, Taf10,
Hsd17b10, Zfp41, Eef1akmt2, Zc3h3, Map3k7, Tmem100, Mlf2, Tsfm, Spag4, Gm11627, Poln, Blcap, Mettl15, Fhod3, Camk2n1, Hsdl2, Lrrc41, Arrb1, Uap1l1, 2610507I01Rik, Map2k2, Orc3, Il27ra, Mmp11, Cdca5,
Ppp2r5c, Ak4, Ubap1, Fchsd1, Rfng, Ubac2, Foxp4, Rprd2, Agpat5, Coq6, LOC100503496, Dis3l2, Zfp300, Snord65, Slc39a9, Cyp2u1, Stxbp4, C130060C02Rik, Isy1, Gtf2f1, Snx17, Slc35a3, Rps21, Jrk, Zfp975,
Kif20a, Ercc3, Hectd2, Tmem87b, Ifit1, Map3k11, Kbtbd4, Nt5c3, D630045J12Rik, Gtf2f2, Osgepl1, Zfand6, Atp5po, Dnm1, Utp14a, Numbl, Hykk, Erc1, Armc2, Armc1, Fbxl18, Rxrb, Zfp128, Pygo2, Ska2,
Zfp747, Ass1, Gna15, Fahd1, Rbmxl1, Nfix, Cbarp, Gapdh, Csnk1g1, 4732491K20Rik, Slc25a40, Apobec1, Letmd1, Chkb, Efcab11, G3bp1, Acsf3, Agtpbp1, Gm14379, Tmem169, Kif23, Adam17, Vamp4, Bod1l, Snx4,
Zpbp2, 4930513N10Rik, Myof, Mrtfa, Nos2, Nacc2, Myo1d, Rasal2, Cplane2, Ptpa, Rars2, Wdr11, Mims1, Bola1, Ngdn, Tead3, 2210414B05Rik, Rdm1, Ufd1, Cln6, Hcfc1r1, Madd, Rnf113a2, Pvalb, Xrcc1,
Ift88, D030047H15Rik, Clock, Ddx6, Xpa, Gas2l1, Ntan1, Tnfrsf25, Plod1, Prkar1a, Chrac1, Cenatac, Hmgxb3, Fv1, Btbd6, Zfp688, Lin52, Mir9-2, Zfp457, Prkra, Fbxo9, Tbc1d2b, Pard3b, Immt, Amacr,
Gm10052, Lrp8, Zfp260, Pex1, Actr6, Cdca8, Zfp597, Cux1, Rarg, Gbp5, Niban2, Mrps27, Lrrfip2, Dolk, Ca13, Psrc1, Zfp369, Akap10, Lsm3, Med7, Dmxl1, Rbm19, Zdhhc14, Wdr77, Mfsd12, Cltb,
Sirt4, Wdr45, 4931414P19Rik, Ube2l6, Cysltr1, Abcb6, Dpm1, Ahrr, Nars2, Ubxn8, Klk8, 1700008J07Rik, Recql4, Ddx59, Flcn, Ap5s1, Fkbp1b, 1110036E04Rik, Zfand4, Sanbr, Tnrc6b, Mrpl48, Plgrkt, Fiz1, Uba7,
Fam219b, Cby1, Ccdc9, Hmmr, Ankrd26, Timm50, Tssk6, Oosp1, Zfp133-ps, Fcrl5, P2rx4, Abhd8, Jmjd6, Nol8, Pidd1, Rpusd4, Stau2, Mycbp, Rtf1, Ykt6, Etohd2, Mtbp, BC052040, Btbd10, Ccdc6,
Vash1, Setd1a, Arl5b, A630066F11Rik, Ptpn23, Cmtm8, Tlcd3a, Psmc5, Crebbp, Tnfrsf11a, Tpgs2, Casp3, Tmem128, Plod3, St6galnac4, Nipal3, Fnbp1l, Zfp729a, Cfap418, Cemip2, Adam8, Tmem63a, Ruvbl2, Zfp52, Rnasel,
Ppm1b, 9030404E10Rik, Ccm2, Apaf1, Pip4p2, Nudt9, Gimap8, Kif1c, Dok4, Plk1, Ttc27, Tex13b, Zfp94, Iars2, Zfp169, Dynlrb2, 2310009B15Rik, Thap4, Slc25a30, AI597479, Hpse, Micu3, 4930577N17Rik, Otogl, Pwwp2b,
Ddx21, Prr12, H2bc6, 4732416N19Rik, Mmut, Cass4, Ccny, A630089N07Rik, Retreg1, Zfp580, Srpra, Zfp788, Glt8d1, Zpr1, Slc22a17, Serinc5, Ahsa1, Paxip1, Gm10638, Thg1l, Lrrc42, Ptcd2, Ddx56, Meis3
